Organism: Homo sapiens
Source: ENCORI (starBase), predicted sites supported by Argonaute CLIP-seq

Targets (1464):
ABAT, ABCA1, ABCC1, ABCC5, ABCD3, ABHD12, ABHD13, ABHD15, ABHD17B, ABHD2, ABI2, ABL2, ABRA, AC004223.3, AC015813.2, AC022384.1, AC068831.6, AC087721.2, AC093512.2, AC118553.2, AC136475.9, AC244197.3, ACAP2, ACBD5, ACER3,
ACOX1, ACSL3, ACTR2, ACTR3, ACVR1, ACVR1C, ACVR2B, ADAM10, ADAMTSL1, ADAR, ADCY6, ADD3, ADGRG1, ADGRG6, ADGRL1, ADM, ADRA2A, AFF1, AFF3, AFF4, AFG3L2, AFMID, AFP, AGL, AGO1,
AHCYL1, AHR, AKAP11, AKAP12, AKAP13, AKAP6, AKAP9, AKTIP, ALDH1A2, ALDOA, ALG8, ALPL, AMD1, AMMECR1, AMOT, ANGEL2, ANK2, ANKFY1, ANKIB1, ANKRD50, ANP32E, ANTXR1, ANXA4, AP000295.1, AP1AR,
AP1G1, AP1S2, AP2B1, AP3M1, API5, APLP2, APPBP2, ARAP2, AREL1, ARF6, ARFGEF2, ARHGAP26, ARHGAP5, ARHGEF12, ARID5B, ARL4C, ARL6IP5, ARL6IP6, ARMCX3, ARPC1B, ARPP19, ARRDC3, ASH1L, ASPH, ATF6,
ATL2, ATM, ATP11A, ATP13A3, ATP1B1, ATP2B1, ATP5F1E, ATP5IF1, ATP6AP1, ATP6AP2, ATP6V1H, ATP7B, ATRX, ATXN2, AURKA, B3GLCT, BACH1, BAG3, BCAM, BCAS1, BCAT1, BCL11B, BCL2, BCL2L11, BCL2L2,
BCL9, BCLAF1, BCOR, BHLHE40, BHLHE41, BLOC1S2, BLOC1S5-TXNDC5, BLTP2, BMI1, BMPR2, BNIP3, BNIP3L, BOD1L1, BRD3, BRD7, BRPF3, BRWD1, BSDC1, BSG, BTBD1, BTBD7, BTF3L4, BTLA, BTRC, C12orf76,
C1QB, C1QL3, C2orf68, C2orf69, C5orf24, C6orf62, C6orf89, C8orf33, CA2, CAB39, CACNA2D1, CACUL1, CALCRL, CALD1, CALM1, CALU, CAMK2N1, CAMKK1, CAMSAP2, CANX, CAP2, CAPN2, CAPRIN1, CAPZA2, CASP7,
CAST, CAV2, CAVIN2, CBFB, CBLB, CBX5, CCDC117, CCDC47, CCDC6, CCDC85A, CCDC88A, CCN2, CCNC, CCND1, CCND2, CCNDBP1, CCNE1, CCNF, CCNG1, CCNH, CCNJ, CCNL2, CCNT2, CCSAP, CCSER2,
CD109, CD2AP, CD47, CD59, CD83, CDADC1, CDC123, CDC23, CDC25A, CDC27, CDC42, CDC42EP3, CDC50A, CDC50B, CDH3, CDH5, CDK12, CDK19, CDK6, CDK8, CDKN1A, CDKN1B, CEBPG, CELF1, CELF2,
CELSR2, CEMIP, CEMIP2, CENPB, CEP120, CEP43, CERT1, CFAP97, CHAF1A, CHD6, CHD7, CHD9, CHGB, CHMP1A, CHMP1B, CHRNB2, CHTF8, CIAPIN1, CILK1, CLASP2, CLCN3, CLCN5, CLCN6, CLDN1, CLDN12,
CLINT1, CLIP4, CLOCK, CLPS, CLTC, CMIP, CMPK1, CNBP, CNKSR2, CNOT6, CNOT9, CNP, CNR1, COA4, COL5A2, COPB1, COPB2, COPS7A, COPS7B, CORO1C, COX10, COXFA4L3, CPE, CPEB3, CPEB4,
CPED1, CPNE8, CPPED1, CPSF2, CPSF6, CRCP, CREB1, CREB5, CREBRF, CREBZF, CREM, CRIM1, CRK, CRKL, CRYAB, CRYM, CS, CSNK1A1, CSNK1G2, CTDSPL, CTNNA1, CTTNBP2, CUL4B, CXADR, CXCL5,
CYB561, CYP1B1, CYP2U1, CYTL1, DAB2, DBT, DCAF12, DCAF17, DCBLD2, DCP1A, DCP2, DCTN4, DCTN5, DCUN1D1, DCUN1D3, DCUN1D4, DDX17, DDX18, DDX3X, DEF8, DEK, DENND5B, DENND6A, DERPC, DHDDS,
DICER1, DIMT1, DIP2B, DIPK2A, DIRAS2, DKC1, DLAT, DLG4, DLGAP5, DMXL1, DNAJB14, DNAJB4, DNAJB6, DNAJB9, DNAJC10, DNAJC6, DOCK3, DOCK4, DPP3, DPY19L1, DPYSL2, DR1, DRAM2, DSC3, DTNA,
DTX3L, DUS1L, DYNC1LI2, DYRK1A, DYRK2, E2F3, E2F8, EDA, EDEM1, EEF1AKMT2, EFCAB7, EFNB1, EGR3, EIF2AK1, EIF2S1, EIF2S2, EIF4A2, EIF4H, EIF5, ELF3, ELK4, ELOVL2, ELOVL4, ELOVL5, ELOVL7,
EMP2, ENAH, ENC1, ENSA, ENTR1, EPAS1, EPB41L2, EPB41L3, EPDR1, EPHA3, EPHA4, EPHA7, ERBB4, ERMN, ERO1A, ESRRG, ETAA1, ETNK1, ETS1, EXOC2, EXOC4, EXOC5, EXOC8, EXOSC6, EXT2,
F3, FAM107B, FAM110B, FAM120AOS, FAM124B, FAM168B, FAM20B, FAM241A, FAM53C, FAM8A1, FANCL, FAP, FAR1, FASN, FAT4, FBXL3, FBXO10, FBXO11, FBXO21, FBXO45, FEM1B, FERMT2, FERRY3, FEZF1, FGF2,
FGF5, FGFRL1, FHIP2A, FIGNL2, FKBP14, FKBP1A, FKBP9, FMNL2, FMR1, FNBP1, FNBP1L, FNDC3B, FOXJ3, FOXK1, FOXO3, FOXP1, FRAS1, FRMD6, FRY, FRYL, FXR1, G2E3, G3BP2, GAB1, GALNT4,
GAS1, GATA3, GATAD1, GCA, GCC1, GEMIN7, GFM1, GGA2, GID4, GID8, GIMAP4, GINS2, GJA1, GLCCI1, GLRX5, GLS, GLT8D1, GMFB, GNA12, GNAI3, GNAO1, GNB1, GNG12, GNPNAT1, GNPTG,
GOLM1, GORAB, GPALPP1, GPAT3, GPATCH2, GPATCH8, GPBP1L1, GPCPD1, GPD2, GPHN, GPR107, GPR155, GPR176, GRIA2, GRIA3, GRK3, GSTCD, GTF2B, GTPBP10, GUCY1B1, GZF1, H3-3B, HACD2, HACD3, HADH,
HAT1, HCCS, HDGFL3, HEATR5B, HEG1, HELLS, HERC1, HERC2, HES1, HHEX, HIC2, HIF1A, HIPK1, HMGA2, HMGB1, HMGCR, HMMR, HNRNPA2B1, HNRNPDL, HNRNPK, HNRNPL, HNRNPR, HOXB6, HOXB7, HPS3,
HSDL1, HSF2, HSP90AA1, HSP90B1, HSPA12A, HSPA13, IDE, IDS, IFITM1, IGF1R, IGF2BP1, IGFBP3, IKZF2, IL10RB, IL13RA1, IL1R1, IL1RAP, ILF3, IMPA1, INIP, INO80D, INSR, INTS2, INTS5, IPMK,
IPO5, IPO9, IREB2, IRF2BP2, IRF2BPL, IRF4, ITCH, ITGA2, ITGB5, ITGB8, ITM2A, ITM2C, ITPR1, ITPRIP, ITPRIPL2, ITSN1, JCAD, KAT6A, KATNAL1, KCNH8, KCNJ11, KCNMA1, KCTD12, KCTD15, KCTD2,
KCTD20, KDELR2, KDM5B, KDM6B, KIF1B, KIF21A, KIF23, KIF3B, KIF5C, KIFBP, KITLG, KLF3, KLF5, KLF6, KLHL2, KLHL24, KLHL28, KLRG1, KNL1, KPNA1, KPNA3, KPNA4, KRAS, KXD1, LAMB1,
LAMP2, LAMTOR5, LANCL1, LAPTM4A, LAPTM5, LARP4, LBR, LCLAT1, LCOR, LCP1, LDB1, LDB2, LDHA, LDHB, LEMD3, LEPROTL1, LGALSL, LHFPL2, LIFR, LIN28B, LIPA, LMAN2L, LMO3, LNX1, LONRF1,
LPAR1, LRIF1, LRP12, LRP6, LRPPRC, LRRC14, LRRC47, LRRC58, LRRC59, LRRTM4, LSM6, LUC7L2, LUC7L3, LUM, LUZP1, LYPLA1, LYSMD3, M6PR, MACROD2, MAGEF1, MAGI2, MAK16, MAML1, MAN2A1, MANBAL,
MANEA, MAP1B, MAP2K1, MAP4K4, MAP7D3, MAPK1, MAPK14, MAPK6, MAPK9, MAPKBP1, MAPRE1, MARCHF6, MARCKS, MARCKSL1, MAT2A, MATCAP2, MATN3, MBD2, MBD3, MBNL1, MBNL2, MCFD2, MCMBP, MDH1, MECOM,
MED26, MEF2C, MEIS1, METAP2, METRNL, METTL16, MEX3C, MGAT4A, MGP, MIB1, MIER1, MIER3, MIGA1, MINDY2, MKLN1, MME, MMP16, MMRN2, MMS19, MN1, MOB1B, MORF4L1, MORF4L2, MOSMO, MPDZ,
MRFAP1, MRPL19, MRPS14, MRTFB, MSL2, MTAP, MTARC1, MTCL1, MTF2, MTM1, MTMR12, MTMR3, MTMR4, MTMR9, MTOR, MTPAP, MTPN, MTR, MTURN, MTUS1, MTX3, MYBL1, MYO10, MYO1C, MYO1E,
MYO5A, MYO5B, MYO6, MYT1L, MZT1, NAA15, NAA30, NAA60, NABP1, NAP1L2, NAPEPLD, NBR1, NCAM1, NCAM2, NCBP3, NCOA4, NCOA7, NDC1, NDUFA13, NDUFA5, NDUFAF3, NEBL, NECAP1, NEDD4, NEK4,
NEK6, NEK7, NEMF, NEMP1, NET1, NF1, NFAT5, NFE2L1, NFE2L2, NFIA, NFKB1, NHLRC3, NIN, NLGN1, NMD3, NMT1, NOTCH2, NPAS2, NPAS3, NPAT, NPTN, NR2C2, NR2F6, NR3C1, NRP2,
NSD2, NSD3, NT5DC1, NT5E, NUAK1, NUAK2, NUDT21, NUFIP2, NUMBL, NUP43, NUP50, NUP58, NUSAP1, OAS2, ODF2L, OGA, OLR1, OSBPL8, OSTM1, OTUD4, OTUD6B, OTULIN, OXR1, OXSR1, PABIR2,
PABPC1, PAG1, PAK1, PALLD, PANK3, PAPOLA, PCBP1, PCDHGA1, PCDHGA10, PCDHGA11, PCDHGA12, PCDHGA2, PCDHGA3, PCDHGA4, PCDHGA5, PCDHGA6, PCDHGA7, PCDHGA8, PCDHGA9, PCDHGB1, PCDHGB2, PCDHGB3, PCDHGB4, PCDHGB5, PCDHGB6,
PCDHGB7, PCDHGC3, PCDHGC4, PCDHGC5, PCGF3, PCID2, PCNX4, PCSK6, PCYT1A, PDCD11, PDCD7, PDCL, PDE4B, PDE4DIP, PDGFC, PDGFRA, PDGFRB, PDLIM5, PDP1, PDPK1, PDPR, PDS5B, PEDS1-UBE2V1, PEG10, PELI1,
PERP, PEX19, PFN2, PGM2L1, PGM5, PHACTR2, PHF2, PHF6, PHF8, PHLDA1, PI15, PICALM, PIGM, PIGY, PIK3C2B, PIK3CB, PIK3R1, PIKFYVE, PIP4K2A, PIP4K2B, PIP4P2, PJA2, PKM, PKN2, PLA2G15,
PLAG1, PLEKHA1, PLEKHA3, PLEKHB2, PLEKHG1, PLEKHO2, PLP1, PLS3, PLSCR4, PMAIP1, PMEPA1, PMP2, PNISR, PNKD, POC1B-GALNT4, POFUT1, POLDIP3, POLE, POLE3, POLR1F, POLR2M, POU3F2, PPA1, PPFIA1, PPIC,
PPIL1, PPM1A, PPM1B, PPM1H, PPM1K, PPP1CB, PPP1CC, PPP1R12A, PPP1R3B, PPP2R1B, PPP2R2A, PPP3CA, PPP3R1, PPP4R2, PPP4R3B, PPP6C, PRC1, PREP, PREPL, PREX2, PRKAA1, PRKAA2, PRKAG2, PRKAR1A, PRKCB,
PRLR, PRP4K, PRPF4, PRPS2, PRRC2C, PRRG1, PRSS23, PRTG, PSD3, PSMA1, PSMD11, PSMD8, PSME3, PTEN, PTGS1, PTK2, PTPN1, PTPN13, PTPN4, PTPRD, PTPRG, PTX3, PUM2, PURA, PURB,
PYURF, QSOX1, RAB11A, RAB11FIP2, RAB14, RAB22A, RAB28, RAB39B, RAB3GAP2, RAB3IP, RAB40B, RAB7A, RAB8B, RABGAP1L, RABL3, RACGAP1, RAD23B, RAI14, RAP1A, RAPGEF1, RAPGEF5, RAPGEFL1, RAPH1, RASA1, RASSF5,
RBBP4, RBBP7, RBIS, RBM24, RBM8A, RBMS1, RC3H2, RCAN1, RCOR1, RDH11, RDX, RELN, RET, REV1, RFFL, RFK, RFTN1, RGL1, RGMB, RGS5, RHEB, RICTOR, RIMKLB, RIMOC1, RIMS3,
RMI2, RMND5A, RNF152, RNF19A, RNF213, RNF34, RNF4, RNF44, RNF8, ROCK2, RORA, RPA1, RPAP2, RPE, RPIA, RPL13, RPL15, RPL27A, RPL28, RPS6KA3, RRM2B, RRP1B, RSL1D1, RTL10, RTL6,
RTN4, RUBCN, RUNX1, RYBP, RYR2, S100A16, SALL1, SAR1A, SARAF, SATB2, SAV1, SCAMP1, SCARB2, SCD, SCOC, SCRN1, SEC23IP, SECISBP2L, SEH1L, SELENOF, SELENOI, SELENOT, SEMA3C, SEPTIN11, SEPTIN4,
SERBP1, SERINC1, SERINC3, SERTAD2, SESN3, SESTD1, SET, SETD1B, SETD5, SETX, SF3A1, SF3B1, SFRP1, SFT2D1, SFT2D3, SFXN1, SGMS2, SGPL1, SGPP1, SH3BGRL3, SH3GLB1, SHB, SHOC2, SHROOM3, SHTN1,
SIDT1, SIKE1, SINHCAF, SIX4, SKIC8, SKIDA1, SLAMF6, SLC10A7, SLC16A1, SLC16A14, SLC18B1, SLC19A2, SLC1A1, SLC1A2, SLC1A4, SLC20A2, SLC25A13, SLC25A44, SLC25A45, SLC29A3, SLC2A3, SLC30A7, SLC30A9, SLC35B2, SLC35F2,
SLC35F5, SLC35G1, SLC37A3, SLC38A1, SLC38A2, SLC38A9, SLC39A10, SLC39A14, SLC44A1, SLC45A3, SLC4A7, SLC52A2, SLC6A17, SLC6A6, SLC71A1, SLC7A1, SLC7A2, SLC9A6, SLF2, SLFN11, SLIT2, SLITRK6, SLK, SLMAP, SMAD3,
SMAD4, SMAP1, SMARCA1, SMARCA5, SMARCAD1, SMC1A, SMC5, SMG7, SMPD1, SMURF2, SMYD5, SNAP23, SNRK, SNRPA1, SNTB1, SNTB2, SNX2, SOBP, SOCS2, SOCS5, SON, SORL1, SORT1, SOS2, SOWAHA,
SOWAHC, SOX12, SOX9, SP1, SPDL1, SPEN, SPG21, SPHKAP, SPIN1, SPOCK1, SPOCK2, SPRED1, SPRING1, SPRY2, SPRY4, SPTSSA, SPTY2D1, SREK1, SRGAP1, SRGAP2, SRM, SRPK2, SRSF1, SRSF10, SRSF11,
SRSF2, SRSF6, SSH1, SSH2, SSR1, ST13, ST6GAL1, STAT6, STAU2, STK26, STK35, STK4, STK40, STOM, STX6, STYX, SUB1, SUCO, SUDS3, SUMO1, SUMO3, SUN2, SUSD6, SUZ12, SVIP,
SYNM, SYNPO, SYNRG, TACC1, TANC1, TAOK1, TARDBP, TASOR, TATDN2, TAX1BP3, TBC1D12, TBC1D13, TBC1D14, TBC1D8, TBC1D9, TBCEL, TBKBP1, TBL1X, TBX3, TCEAL3, TCEAL7, TCERG1, TCF4, TCF7L2, TCFL5,
TCIM, TEAD1, TECPR2, TEK, TENT5C, TET1, TET2, TFG, TFPI, TFRC, TGFBR1, TGFBR2, TGFBR3, TGM2, TGOLN2, THBD, THBS1, THOC2, THRB, THUMPD1, TIGAR, TIMP2, TIMP3, TLE3, TLE4,
TLE5, TLK1, TLNRD1, TLR4, TMED10, TMED2, TMED5, TMED7, TMEM106B, TMEM109, TMEM123, TMEM132B, TMEM181, TMEM203, TMEM245, TMEM254, TMEM260, TMEM33, TMEM38B, TMEM70, TMT1A, TMTC3, TMX1, TMX3, TNFAIP8,
TNFRSF10B, TNFRSF21, TNIK, TNKS, TNPO1, TNRC6A, TNRC6B, TNS3, TOMM20, TOMM40L, TOR1AIP1, TOX4, TP53, TP53INP1, TP53INP2, TPM4, TPP1, TRA2B, TRABD2B, TRAPPC1, TRAPPC4, TRIAP1, TRIM2, TRIM33, TRIM35,
TRIM37, TRIM59, TRIP11, TRIP6, TRNT1, TRPC4AP, TRPS1, TSC1, TSC22D1, TSC22D3, TSN, TSNAX, TSPAN14, TSPYL1, TSR1, TSR2, TTC33, TTPAL, TTYH2, TTYH3, TUBA1A, TUBD1, TWF1, TWSG1, TXLNA,
TXNDC5, TYMS, TYW1, UBA6, UBE2B, UBE2G1, UBE2G2, UBE2Q1, UBE2V1, UBE2W, UBE2Z, UBE3A, UBE4A, UBL3, UBP1, UBQLN2, UBR3, UBXN4, UCHL1, UFL1, UGCG, ULK3, UPF2, UQCC1, USO1,
USP10, USP14, USP24, USP3, USP37, USP42, USP6NL, UTRN, VAMP8, VANGL1, VAPB, VASP, VAT1, VCAN, VCPIP1, VDAC1, VDR, VHL, VMA21, VPS13C, VPS35, VPS36, VPS37A, VPS4A, VPS54,
VSNL1, WAC, WAPL, WARS2, WASF1, WASF3, WASL, WDFY3, WDR20, WDR26, WDR36, WDR37, WDR47, WEE1, WIPI1, WWP1, WWTR1, XBP1, XIAP, XPC, XPNPEP3, XPO4, XPO7, YAP1, YBX3,
YEATS4, YIPF5, YME1L1, YOD1, YRDC, YTHDC1, YTHDF1, YWHAB, YWHAH, YWHAZ, ZBTB1, ZBTB11, ZBTB18, ZBTB33, ZBTB34, ZBTB39, ZBTB41, ZBTB5, ZBTB7A, ZC3H12C, ZC3HAV1, ZCCHC10, ZCCHC2, ZCCHC24, ZDHHC17,
ZDHHC18, ZDHHC2, ZEB2, ZFAND5, ZFHX3, ZFHX4, ZFPM2, ZHX1, ZKSCAN8, ZMPSTE24, ZMYM2, ZMYM3, ZMYND11, ZMYND8, ZNF10, ZNF106, ZNF107, ZNF12, ZNF141, ZNF146, ZNF148, ZNF217, ZNF254, ZNF260, ZNF275,
ZNF326, ZNF333, ZNF346, ZNF493, ZNF512, ZNF543, ZNF554, ZNF566, ZNF644, ZNF655, ZNF678, ZNF714, ZNF721, ZNRF3

microRNA: hsa-miR-1179
